establishment or maintenance of cytoskeleton polarity
Candidozyma auris, Gene Ontology annotations

Any cellular process that results in the specification, formation or maintenance of polarized cytoskeletal structures.

Identifier: GO:0030952
Parent terms: is a cytoskeleton organization; is a establishment or maintenance of cell polarity
Child terms with annotated genes: establishment or maintenance of actin cytoskeleton polarity (2); establishment or maintenance of microtubule cytoskeleton polarity (2)
Aspect: biological process
Evidence codes: IEA electronic annotation

Genes annotated directly (1):
- B9J08_001230: acts upstream of or within, IEA

Further genes annotated to more specific terms (4):
- B9J08_002403
- B9J08_004902
- B9J08_002611
- B9J08_003034
